Organism: Danio rerio
Source: ZFIN single-gene phenotypes, by affected structure or process
Aspect: biological process

Genes whose perturbation gives this phenotype (37):
- ncam1a (neural cell adhesion molecule 1a): (process quality) WT + MO1-ncam1a ZDB-PUB-110907-37
- trarg1a (trafficking regulator of GLUT4 (SLC2A4) 1a (gene/pseudogene)): (disrupted) WT + MO1-trarg1a ZDB-PUB-140429-6
- tmem59l (transmembrane protein 59-like): (disrupted) WT + MO1-tmem59l ZDB-PUB-140429-6
- olfm2a (olfactomedin 2a): (disrupted) rw0Tg + MO2-olfm2a ZDB-PUB-071129-2
- neurog1 (neurogenin 1): (heterochronic) neurog1<hi1059Tg/hi1059Tg>; sb1Tg ZDB-PUB-111019-15
- smn1 (survival of motor neuron 1, telomeric): (process quality) WT + MO1-smn1 ZDB-PUB-101018-29
- fus (FUS DNA/RNA binding protein): (process quality) ml2Tg + MO1-fus ZDB-PUB-170331-2
- loe: (disrupted) loe<rw357/rw357> ZDB-PUB-070820-12
- spast (spastin): (decreased occurrence) WT + MO1-spast ZDB-PUB-100929-7; (decreased occurrence) WT + MO2-spast + MO4-tp53 ZDB-PUB-100929-7; (disrupted) AB + MO3-spast ZDB-PUB-130816-26
- mkn: (disrupted) mkn<rw656/rw656> ZDB-PUB-070820-12
- gle1 (GLE1 RNA export mediator): (decreased process quality) gle1<hi4161aTg/hi4161aTg>; ml2Tg ZDB-PUB-120227-8; (decreased process quality) vu504Tg + MO1-gle1 + MO2-gle1 ZDB-PUB-120227-8
- lamc1 (laminin subunit gamma 1): (process quality) lamc1<ti263a/ti263a> ZDB-PUB-970210-9
- mapk8ip3 (mitogen-activated protein kinase 8 interacting protein 3): (decreased process quality) mapk8ip3<nl7/nl7>; w37Tg ZDB-PUB-130402-5; (decreased process quality) mapk8ip3<nl7/nl7>; nl1Tg ZDB-PUB-130402-5
- kif15 (kinesin family member 15): (accelerated growth) kif15<ntu201/ntu201>; ml2Tg ZDB-PUB-181110-10; (accelerated growth) kif15<ntu201/+>; ml2Tg ZDB-PUB-181110-10
- nrp1a (neuropilin 1a): (process quality) WT + MO2-nrp1a ZDB-PUB-101018-29
- rtn4r (reticulon 4 receptor): (disrupted) WT + MO1-rtn4r ZDB-PUB-081203-27; (disrupted) WT + MO2-rtn4r ZDB-PUB-081203-27
- katna1 (katanin catalytic subunit A1): (decreased occurrence) WT + MO2-katna1 + MO4-tp53 ZDB-PUB-100929-7; (decreased occurrence) WT + MO1-katna1 ZDB-PUB-100929-7
- tncb (tenascin Cb): (process quality) WT + MO2-tncb ZDB-PUB-050825-1; (process quality) WT + MO1-tncb ZDB-PUB-050825-1
- ncam1b (neural cell adhesion molecule 1b): (process quality) WT + MO1-ncam1b ZDB-PUB-110907-37; (disrupted) WT + MO1-ncam1b ZDB-PUB-110907-37
- mfn2 (mitofusin 2): (disrupted) WT + MO1-mfn2 ZDB-PUB-101027-4
- rtn4a (reticulon 4a): (disrupted) WT + MO3-rtn4a ZDB-PUB-081203-27
- med12 (mediator complex subunit 12): (disrupted) med12<ta76b/ta76b> ZDB-PUB-060724-4
- cln3 (CLN3 lysosomal/endosomal transmembrane protein, battenin): (disrupted) TL + MO1-cln3 ZDB-PUB-160622-4
- ap1s1 (adaptor related protein complex 1 subunit sigma 1): (disrupted) WT + MO1-ap1s1 ZDB-PUB-081217-12
- tppp2 (tubulin polymerization-promoting protein family member 2): (disrupted) WT + MO1-tppp2 ZDB-PUB-140429-6
- plxna3 (plexin A3): (delayed) WT + MO1-plxna3 ZDB-PUB-081217-16
- ist1 (IST1 factor associated with ESCRT-III): (disrupted) AB + MO1-ist1 ZDB-PUB-130816-26
- tps: (disrupted) tps<rw453/rw453> ZDB-PUB-070820-12
- fam53b (family with sequence similarity 53 member B): (disrupted) WT + MO3-fam53b ZDB-PUB-140429-6
- emx3 (empty spiracles homeobox 3): (disrupted) WT + MO2-emx3 + MO3-emx3 + MO4-tp53 ZDB-PUB-090807-11
- col6a3 (collagen, type VI, alpha 3): (disrupted) WT + MO2-col6a3 ZDB-PUB-150526-6
- tardbpb (TAR DNA binding protein b): (process quality) ml2Tg + MO1-tardbpb ZDB-PUB-170331-2
- sema5a (sema domain, seven thrombospondin repeats (type 1 and type 1-like), transmembrane domain (TM) and short cytoplasmic domain, (semaphorin) 5A): (delayed) WT + MO1-sema5a ZDB-PUB-081217-16
- bln: (disrupted) bln<rw646/rw646> ZDB-PUB-070820-12
- grna (granulin a): (process quality) WT + MO4-grna ZDB-PUB-101018-29; (process quality) ml2Tg + MO4-grna ZDB-PUB-170331-2; (process quality) WT + MO3-grna ZDB-PUB-101018-29; 1 more
- rgd: (disrupted) rgd<rw520/rw520> ZDB-PUB-070820-12; (disrupted) rgd<rw218/rw218> ZDB-PUB-070820-12; (disrupted) rgd<rw395/rw395> ZDB-PUB-070820-12
- musk (muscle, skeletal, receptor tyrosine kinase): (process quality) musk<te314b/te314b> ZDB-PUB-970210-34

Further genes annotated to more specific terms (5):
- boc (BOC cell adhesion associated, oncogene regulated)
- col19a1 (collagen, type XIX, alpha 1)
- cxcr4b (C-X-C motif chemokine receptor 4b)
- hnrnpr (heterogeneous nuclear ribonucleoprotein R)
- tot

Phenotype: axon extension
Long distance growth of a single axon process involved in cellular development.
Identifier: GO:0048675
Synonyms: axon extension involved in development
Parent terms: is a neuron projection extension; part of axonogenesis
Child terms with annotated genes: axon extension involved in axon guidance (5)
